Organism: Danio rerio
Source: FishEnrichr library GO Biological Process GeneRIF Predicted zscore
Set type: genes predicted for the term from their co-expression with genes already linked to it

Genes (112):
- ahctf1 (AT-hook containing transcription factor 1)
- ajuba (ajuba LIM protein)
- anln (anillin, actin binding protein)
- aspm (assembly factor for spindle microtubules)
- asz1 (ankyrin repeat, SAM and basic leucine zipper domain containing 1)
- aurka (aurora kinase A)
- aurkb (aurora kinase B)
- avd (avidin)
- axin1 (axin 1)
- bmb (brambleberry)
- bmp15 (bone morphogenetic protein 15)
- brca2 (BRCA2 DNA repair associated)
- buc (bucky ball)
- cad (carbamoyl-phosphate synthetase 2, aspartate transcarbamylase, and dihydroorotase)
- caprin2 (caprin family member 2)
- ccnb1 (cyclin B1)
- ccnb2 (cyclin B2)
- ccnd1 (cyclin D1)
- ccne1 (cyclin E1)
- cdc25b (cell division cycle 25B)
- cdh1 (cadherin 1, type 1, E-cadherin (epithelial))
- cdk1 (cyclin dependent kinase 1)
- cdk2 (cyclin dependent kinase 2)
- cdt1 (chromatin licensing and DNA replication factor 1)
- cenpw (centromere protein W)
- cep72 (centrosomal protein 72)
- chd7 (chromodomain helicase DNA binding protein 7)
- cnot8 (CCR4-NOT transcription complex, subunit 8)
- ctcf (CCCTC-binding factor (zinc finger protein))
- ctnna1 (catenin alpha 1)
- ctsba (cathepsin Ba)
- cyp11a1.1 (cytochrome P450 family 11 subfamily A member 1, tandem duplicate 1)
- ddx27 (DEAD-box helicase 27)
- ddx39ab (DExD-box helicase 39Ab)
- dkc1 (dyskerin pseudouridine synthase 1)
- dnmt1 (DNA methyltransferase 1)
- dtl (denticleless E3 ubiquitin protein ligase adapter)
- dvl2 (dishevelled segment polarity protein 2)
- elavl1a (ELAV like RNA binding protein 1a)
- elavl2 (ELAV like RNA binding protein 2)
- epcam (epithelial cell adhesion molecule)
- esco2 (establishment of sister chromatid cohesion N-acetyltransferase 2)
- ezh2 (enhancer of zeste 2 polycomb repressive complex 2 subunit)
- fbl (fibrillarin rRNA 2'-O-methyltransferase)
- fgfr1a (fibroblast growth factor receptor 1a)
- gdf3 (growth differentiation factor 3)
- gspt1l (G1 to S phase transition 1, like)
- hcfc1a (host cell factor C1a)
- hdac1 (histone deacetylase 1)
- hells (helicase, lymphoid specific)
- hmmr (hyaluronan mediated motility receptor)
- id1 (inhibitor of DNA binding 1, HLH protein)
- irag2 (inositol 1,4,5-triphosphate receptor associated 2)
- jmjd6 (jumonji domain containing 6, arginine demethylase and lysine hydroxylase)
- kif11 (kinesin family member 11)
- llgl1 (LLGL scribble cell polarity complex component 1)
- lmo7b (LIM domain 7b)
- lnx2b (ligand of numb-protein X 2b)
- micall2a (mical-like 2a)
- micall2b (mical-like 2b)
- mid1ip1l (MID1 interacting protein 1, like)
- mkks (MKKS centrosomal shuttling protein)
- mylipa (myosin regulatory light chain interacting protein a)
- ncapd2 (non-SMC condensin I complex, subunit D2)
- ncaph (non-SMC condensin I complex, subunit H)
- nucleolin (nucleolin multifunctional protein)
- nusap1 (nucleolar and spindle associated protein 1)
- pak4 (p21 protein (Cdc42/Rac)-activated kinase 4)
- pard6gb (par-6 family cell polarity regulator gamma b)
- pcna (proliferating cell nuclear antigen)
- pip5k1aa (phosphatidylinositol-4-phosphate 5-kinase, type I, alpha, a)
- piwil2 (piwi-like RNA-mediated gene silencing 2)
- plk1 (polo-like kinase 1 (Drosophila))
- plrg1 (pleiotropic regulator 1)
- pou5f3 (POU domain, class 5, transcription factor 3)
- prim1 (DNA primase subunit 1)
- prmt6 (protein arginine methyltransferase 6)
- prpf8 (pre-mRNA processing factor 8)
- rac1a (Rac family small GTPase 1a)
- racgap1 (Rac GTPase activating protein 1)
- rarab (retinoic acid receptor, alpha b)
- rbpja (recombination signal binding protein for immunoglobulin kappa J region a)
- ror2 (receptor tyrosine kinase-like orphan receptor 2)
- ruvbl1 (RuvB-like AAA ATPase 1)
- ruvbl2 (RuvB-like AAA ATPase 2)
- ryk (receptor like tyrosine kinase)
- sae1 (SUMO1 activating enzyme subunit 1)
- sall4 (spalt-like transcription factor 4)
- selenoh (selenoprotein H)
- slc25a25a (solute carrier family 25 member 25a)
- slc2a10 (solute carrier family 2 member 10)
- slc43a1a (solute carrier family 43 member 1a)
- smad5 (SMAD family member 5)
- smarca4a (SWI/SNF related BAF chromatin remodeling complex subunit ATPase 4a)
- smo (smoothened, frizzled class receptor)
- smyd5 (SMYD family member 5)
- snai1a (snail family zinc finger 1a)
- snu13b (SNU13 homolog, small nuclear ribonucleoprotein b (U4/U6.U5))
- sox11b (SRY-box transcription factor 11b)
- sox19a (SRY-box transcription factor 19a)
- sox19b (SRY-box transcription factor 19b)
- ssrp1a (structure specific recognition protein 1a)
- tmprss4a (transmembrane serine protease 4a)
- tnpo2a (transportin 2a)
- top2a (DNA topoisomerase II alpha)
- tor1 (torsin family 1)
- ttk (ttk protein kinase)
- uhrf1 (ubiquitin-like with PHD and ring finger domains 1)
- unga (uracil DNA glycosylase a)
- utp25 (UTP25 small subunit processor component)
- vangl2 (VANGL planar cell polarity protein 2)
- wee1 (WEE1 G2 checkpoint kinase)

Gene set: mitotic spindle organization (GO:0007052)
